Organism: Rattus norvegicus
Source: Gene Ontology annotations
Aspect: biological process
Evidence codes: IBA biological aspect of ancestor; IEA electronic annotation; ISO sequence orthology; ISS sequence or structural similarity

Genes annotated directly (10):
- Adar (adenosine deaminase, RNA-specific): acts upstream of or within, ISO
- Ago2 (argonaute RISC catalytic component 2): involved in, ISS; IBA; IEA; ISO
- Ago3 (argonaute RISC catalytic component 3): involved in, IBA; IEA; ISO
- Ago4 (argonaute RISC component 4): involved in, IBA; IEA; ISO
- Dicer1 (dicer 1 ribonuclease III): acts upstream of or within, ISO | involved in, IEA; ISO
- Drosha (drosha ribonuclease III): acts upstream of or within, ISO | involved in, IEA; IBA
- Lin28a (lin-28 RNA binding posttranscriptional regulator A): acts upstream of or within, ISO | involved in, IEA; ISO
- Prkra (protein activator of interferon induced protein kinase EIF2AK2): involved in, ISO
- Tarbp2 (Tarbp2 subunit of RISC loading complex): involved in, ISS; IEA; ISO
- Tut7 (terminal uridylyl transferase 7): involved in, ISO

Genes annotated directly: involved in, IEA; ISO (4):
Lin28b, Tut4, Ago1, Bcdin3d

GO term: pre-miRNA processing
A process involved in the conversion of a pre-microRNA transcript into a mature microRNA molecule.
Identifier: GO:0031054
Synonyms: pre-microRNA processing
Parent terms: is a miRNA processing
